Organism: Mus musculus
Source: MSigDB 2026.2.Mm, GO biological process

Members (29):
Uimc1, Usp51, Ep300, Parp1, Hdac3, Asf1a, Kdm1a, Dtx3l, Brcc3dc, Sirt1, Trip12, Ctps1, Brcc3, Sirt6, Ubr5, Sirt7, Hpf1, Prkdc, Kat5, Babam1, Rnf8, Pcna, Apbb1, Phf1, Hdgfl2,
Rnf168, Aplf, Usp3, Parp2

Set: GOBP_DNA_REPAIR_DEPENDENT_CHROMATIN_REMODELING
DNA repair-dependent chromatin remodeling
Exact source: GO:0140861
